Cell type: Luminal cells, Milk
Species: Homo sapiens
Database: singleCellBase
Papers: Single Cell RNA Sequencing of Human Milk-Derived Cells Reveals Sub-Populations of Mammary Epithelial Cells with Molecular Signatures of Progenitor and Mature States:a Novel, Non-invasive Framework for Investigating Human Lactation Physiology
Tissue: Milk

Markers, PMID 33216249 (2):
- KRT18 (keratin 18)
- KRT8 (keratin 8)
